Organism: Candida albicans SC5314
Source: Gene Ontology annotations
Aspect: biological process
Evidence codes: IEA electronic annotation

Genes annotated directly (1):
- DBF2 (serine/threonine-protein kinase): acts upstream of or within, IEA

GO term: positive regulation of mitotic actomyosin contractile ring assembly
Any process that activates or increases the frequency, rate or extent of mitotic actomyosin contractile ring assembly.
Identifier: GO:1903501
Synonyms: positive regulation of actomyosin contractile ring assembly involved in cytokinesis after mitosis; positive regulation of contractile ring assembly involved in mitotic cytokinesis; positive regulation of cytokinesis, actomyosin contractile ring assembly involved in mitotic cytokinesis; positive regulation of mitotic cytokinesis, actomyosin contractile ring assembly; up regulation of actomyosin contractile ring assembly involved in cytokinesis after mitosis; up regulation of contractile ring assembly involved in mitotic cytokinesis
Parent terms: is a positive regulation of mitotic cytokinetic process; is a regulation of mitotic actomyosin contractile ring assembly; is a positive regulation of cytokinesis, actomyosin contractile ring assembly
Regulates: positively regulates mitotic actomyosin contractile ring assembly
